citalopram
Rattus norvegicus, DrugCentral

Targets (6):
- Adra1a (adrenoceptor alpha 1A): pIC50 5.76; gpcr
- Adra1b (adrenoceptor alpha 1B): pKi 5.74; gpcr
- Htr1a (5-hydroxytryptamine receptor 1A): pKi 4.3; gpcr
- Slc6a2 (solute carrier family 6 member 2): pKi 5.23; transporter
- Slc6a3 (solute carrier family 6 member 3): pKi 5.03; transporter
- Slc6a4 (solute carrier family 6 member 4): pKi 8.82; transporter
